DNM1 (Homo sapiens): relations recorded in MSigDB transcription factor motif sets

DNM1 has its expression controlled by ESRRA; JUN; MTF1; PAX4; PITX2; SREBF1.